# cellular hyperosmotic salinity response

Organism: Homo sapiens
Source: miEAA, miRPathDB GO Biological process mature

microRNAs (1):
hsa-miR-100-5p
